Rosiglitazone Metabolism Pathway
Mus musculus, PathWhiz, Enrichment Map gene sets

Identifier: PW000629
Note: members projected from human orthologs

Genes (1):
Cyp2c65
